Myc-Max complex
Canis lupus familiaris, Gene Ontology annotations

A transcription factor complex that consists of a heterodimer of the bHLH-ZIP proteins Myc and Max.

Identifier: GO:0071943
Parent terms: is a RNA polymerase II transcription regulator complex
Aspect: cellular component
Evidence codes: IBA biological aspect of ancestor; IEA electronic annotation

Genes annotated directly (2):
- MYCN (MYCN proto-oncogene, bHLH transcription factor): part of, IEA
- MYC (MYC proto-oncogene, bHLH transcription factor): part of, IBA
